microRNA: cfa-miR-1296
Species: Canis lupus familiaris
Database: miRDB v6.0
Method: targets predicted by MirTarget, scored from 50 to 100; a score above 80 is most likely real

Predicted targets, score 80 to 90 (11):
- CTNND1 (catenin delta 1)
- PLXNB1 (plexin B1)
- MTCL2 (microtubule crosslinking factor 2)
- NIPA1 (NIPA magnesium transporter 1)
- LONRF1 (LON peptidase N-terminal domain and ring finger 1)
- NKTR (natural killer cell triggering receptor)
- WASHC4 (WASH complex subunit 4)
- GNG2 (G protein subunit gamma 2)
- PRICKLE1 (prickle planar cell polarity protein 1)
- ZNF140 (zinc finger protein 140)
- PXMP4 (peroxisomal membrane protein 4)

Predicted targets, score 90 to 100 (2):
NAP1L2, ZFYVE26

Transcript models since retired from RefSeq, score 80 or more (22):
- XM_005632595
- XM_005634301
- XM_005635800
- XM_005635801
- XM_005635802
- XM_005635803
- XM_005635804
- XM_005635805
- XM_005635807
- XM_005635808
- XM_005635809
- XM_005636051
- XM_014106537
- XM_014106538
- XM_014106957
- XM_014107492
- XM_014107786
- XM_014116205
- XM_014117392
- XM_014121140
- XM_014122759
- XM_533841
